Organism: Rattus norvegicus
Source: Enrichr library MoTrPAC 2023
Set type: genes responding to endurance training in rat tissues
Resource: https://motrpac-data.org/

Up-regulated or higher (27):
- Acsl6 (acyl-CoA synthetase long-chain family member 6)
- Agl (amylo-alpha-1,6-glucosidase and 4-alpha-glucanotransferase)
- Ccng1 (cyclin G1)
- Ccpg1 (cell cycle progression 1)
- Ckmt2 (creatine kinase, mitochondrial 2)
- Dcp2 (decapping mRNA 2)
- Dld (dihydrolipoamide dehydrogenase)
- Ecpas (Ecm29 proteasome adaptor and scaffold)
- Eif4a2 (eukaryotic translation initiation factor 4A2)
- Eno3 (enolase 3)
- Foxo4 (forkhead box O4)
- Igf2r (insulin-like growth factor 2 receptor)
- Kcna2 (potassium voltage-gated channel subfamily A member 2)
- LOC103694908
- Mreg (melanoregulin)
- mt-Co1 (cytochrome c oxidase I, mitochondrial)
- mt-Nd4 (NADH dehydrogenase 4, mitochondrial)
- mt-Nd5 (NADH dehydrogenase 5, mitochondrial)
- Myh9 (myosin, heavy chain 9)
- Ndrg2 (NDRG family member 2)
- Ndufs1 (NADH:ubiquinone oxidoreductase core subunit S1)
- Pigg (phosphatidylinositol glycan anchor biosynthesis, class G)
- Ptgr1 (prostaglandin reductase 1)
- Rbfox1 (RNA binding fox-1 homolog 1)
- Setd3 (SET domain containing 3, actin N3(tau)-histidine methyltransferase)
- Slc25a5 (solute carrier family 25 member 5)
- Tmod1 (tropomodulin 1)

Down-regulated or lower (18):
Notch3, Cracr2b, Plin4, Gdf1, Wfdc1, Fam131a, Tuba1a, Palld, Sparcl1, LOC103689943, Flna, Igfbp5, Hspg2, Eef2, Ptms, Bcam, Ltbp4, Ehd2

Set: T58-Heart Female 8W
